Organism: Homo sapiens
Source: Enrichr library Rummagene signatures
Set type: gene sets mined from supplementary tables of open-access papers
Resource: https://rummagene.com/

Labelled down (489):
AANAT, AASS, ABCA9, ABCB11, ABCC8, ABCG4, ACE, ADAM19, ADAM21, ADAMTS12, ADAMTS19, ADCY8, ADGB, ADGRG4, ADGRG7, ADRA1D, ADRB3, AIF1, ALAS2, ALDH8A1, ALOX15B, ANKFN1, ANO5, APBB1IP, APCDD1,
APOB, ARHGAP31, ARL4C, ARMCX1, ARMCX4, ASB15, ASTN1, ATP10A, ATP13A4, ATP5MG, ATP5MGL, BCL2L15, BCL2L2, BEND2, BMP8A, BMP8B, BMPR1B, BTBD16, C1QTNF4, C7, CACNG5, CALR3, CAPN9, CATSPERQ, CATSPERT,
CBR3, CCDC192, CCDC198, CCDC3, CCIN, CCR10, CD207, CDH19, CELF3, CFAP184, CFAP61, CFAP77, CFTR, CGB1, CGB2, CGB3, CGB5, CGB7, CGB8, CHKB, CHL1, CHRM2, CHST1, CLEC4F, CNBD2,
CNTN5, COL23A1, COL6A5, CPA5, CPNE5, CPXM2, CR1, CR1L, CRTAM, CRYBG2, CSH1, CSH2, CSHL1, CSRNP3, CST6, CTAGE1, CTAGE15, CTAGE4, CTAGE6, CTAGE8, CTAGE9, CTSG, CXCL12, CYP7B1, CYTL1,
DAB1, DAPL1, DDX4, DHDH, DNAI3, DOC2B, DRGX, DSG3, DTHD1, EBF4, EGFL6, EHD3, EIF4E1B, EPB41L3, EPHA4, EPO, EPS8L3, ERP27, EYA2, FAM3B, FCGRT, FLG2, FMN2, FRAS1, FUT7,
GABRD, GABRR1, GAS2, GATA5, GCA, GDAP1L1, GH1, GH2, GJA5, GJE1, GNAT1, GNG14, GP2, GPIHBP1, GPR88, GPRC6A, GRHL3, GRIA2, GRIA4, GRK1, GYS2, GZMM, HAPLN2, HAS2, HDGFL1,
HELT, HFM1, HHIP, HOXB9, HOXD13, HRH4, HSPB6, HTR1B, HTR6, HYDIN, IDO2, IGFBPL1, IL12A, IL23R, INSL3, IRX4, IRX6, ITGA9, ITGAD, ITK, ITPRID1, JAKMIP2, JHY, KCNH6, KCNQ3,
KCNU1, KCNV1, KCTD8, KHDRBS3, KIR2DL1, KIR2DL2, KIR2DL3, KIR2DL4, KIR2DL5A, KIR2DL5B, KIR2DP1, KIR2DS1, KIR2DS2, KIR2DS3, KIR2DS4, KIR2DS5, KIR3DL1, KIR3DL2, KIR3DL3, KIR3DP1, KIR3DS1, KISS1R, KLHL10, KLK1, KLRC1,
KLRC4, KPNA7, KRT26, KRT27, KRT33A, KRT35, KRT36, KRT6A, KRT6B, KRT6C, KRT78, KRTAP10-1, KRTAP10-10, KRTAP10-11, KRTAP10-12, KRTAP10-2, KRTAP10-3, KRTAP10-4, KRTAP10-5, KRTAP10-6, KRTAP10-8, KRTAP10-9, KRTAP5-10, KRTAP5-2, KRTAP5-7,
KRTAP9-2, KRTAP9-3, KRTAP9-4, KRTAP9-6, KRTAP9-7, KRTAP9-8, KRTAP9-9, L3MBTL4, LACTBL1, LARGE1, LARGE2, LAX1, LBHD2, LCN8, LHB, LILRA1, LILRA2, LILRA3, LILRA4, LILRA6, LILRB1, LILRB2, LILRB5, LIPK, LMOD3,
LMX1B, LORICRIN, LRRC10, LRRC4C, LRRC66, LRRC8E, LRRD1, LRRIQ1, LRRK2, LRRN1, LTA, LVRN, LY9, LYPD5, MATN1, MC4R, MDFI, MERTK, MGARP, MGAT4D, MIA2, MMP13, MORC1, MORN5, MRGPRX2,
MRGPRX3, MROH7, MS4A3, MSR1, MUC20, MYO1F, MYO3B, MYOM3, NANOS3, NCAN, NEUROD2, NHLRC4, NLGN1, NR0B2, NR5A2, NUDT10, NUDT11, OAS1, OAS2, OCA2, OPN4, OR1B1, OR2M2, OR2M3, OR2M5,
OR2M7, OR2T12, OR2T33, OR2T8, OR4A47, OR4A4P, OR4C15, OR4C3, OR4D10, OR4F16, OR4F21, OR4F29, OR4F3, OR4K1, OR4K5, OR5AN1, OR5H1, OR5H15, OR5H2, OR5H8, OSM, PADI6, PAMR1, PARM1, PCDHGA2,
PDLIM3, PDZK1IP1, PEAR1, PGLYRP2, PGM5, PI15, PIP, PKHD1L1, PLG, PON3, POSTN, PPEF2, PPP1R42, PRB1, PRB2, PRB3, PRB4, PRDM7, PRDM9, PRELP, PRH1, PRH2, PRKCG, PRM1, PROM1,
PRSS37, PRSS51, PTGFR, PTH1R, PTX4, PURG, RAB38, RAB43, RASAL1, RASGEF1B, RASGEF1C, RCSD1, RELN, RIMS1, RIPOR2, RPE65, RSPH1, RUBCNL, RXFP2, RXRG, SAMD9L, SBK3, SCEL, SEMG1, SEMG2,
SEPTIN12, SERPINA10, SEZ6L, SFRP4, SH2D1B, SHANK1, SHISA6, SI, SLC15A1, SLC1A6, SLC1A7, SLC26A7, SLC2A9, SLC51B, SLC5A4, SLC5A7, SLC6A20, SLCO1B1, SLCO1B3, SLCO1B7, SNX20, SPATA31A1, SPATA31A3, SPATA31A5, SPATA31A6,
SPATA31A7, SPATA31C1, SPATA31C2, SPATA31D3, SPATA31E1, SPATC1, SPRY4, SRMS, SSX1, SSX2, SSX2B, SSX3, SSX4, SSX4B, SSX5, SSX6P, SSX7, SSX8P, SSX9P, ST8SIA2, STAR, STXBP6, SULT1C3, SULT1C4, SUN3,
SYN2, SYNDIG1L, SYT16, TAF1, TAF1L, TEX13B, TGM5, THSD7B, TLX2, TM4SF5, TMC3, TMEM132D, TMEM171, TMEM196, TMEM235, TMEM54, TMPRSS15, TMPRSS7, TNFSF15, TNN, TRDN, TRIM43, TRIM43B, TRIM49, TRIM49B,
TRIM49C, TRIM49D1, TRIM49D2, TRIM51, TRIM51G, TRIM64, TRIM64B, TRIM64C, TRIM77, TRPC4, TRPV6, TSHZ3, TTLL13, TUBB4A, UGT2B10, UGT2B11, UGT2B15, UGT2B17, UGT2B28, UGT2B4, UGT2B7, UMOD, UNC13C, UNC5C, UTS2R,
VSTM4, VWA3A, VWC2, WDR17, WDR87, WEE2, WNT10A, ZC2HC1B, ZDHHC21, ZFR2, ZMAT1, ZNF419, ZNF536, ZNF773

Gene set: PMC7077928-43032 2019 95 MOESM3 ESM.xls-Down geen-AccID
Study: PMC7077928
